MP:0005103 abnormal retinal pigmentation
Mus musculus, Enrichr library MGI Mammalian Phenotype 2017

Set type: genes associated with a phenotype

Genes (78):
- Abca1 (ATP-binding cassette, sub-family A member 1)
- Acer1 (alkaline ceramidase 1)
- Actn4 (actinin alpha 4)
- Adamts13 (ADAM metallopeptidase with thrombospondin type 1 motif 13)
- Adsl (adenylosuccinate lyase)
- Ahcyl1 (S-adenosylhomocysteine hydrolase-like 1)
- Arhgap25 (Rho GTPase activating protein 25)
- Arhgap33 (Rho GTPase activating protein 33)
- Arhgef11 (Rho guanine nucleotide exchange factor 11)
- Arsk (arylsulfatase K)
- Atf3 (activating transcription factor 3)
- Atp11a (ATPase, class VI, type 11A)
- Bmp7 (bone morphogenetic protein 7)
- C1qtnf5 (C1q and tumor necrosis factor related protein 5)
- C2ORF71
- C2ORF80
- C4ORF22
- Chm (CHM Rab escort protein)
- Crb2 (crumbs family member 2)
- Crx (cone-rod homeobox)
- Csnk2a1 (casein kinase 2, alpha 1 polypeptide)
- Ctnna1 (catenin alpha 1)
- Cts6 (cathepsin 6)
- Ahrr (aryl-hydrocarbon receptor repressor)
- Dixdc1 (DIX domain containing 1)
- Dtnbp1 (dystrobrevin binding protein 1)
- Rho (rhodopsin)
- Epas1 (endothelial PAS domain protein 1)
- Fam151b (family with sequence similarity 151, member B)
- Foxo3 (forkhead box O3)
- Glycam1 (glycosylation dependent cell adhesion molecule 1)
- Gpr143 (G protein-coupled receptor 143)
- Hsd17b1 (hydroxysteroid (17-beta) dehydrogenase 1)
- Hsf1 (heat shock factor 1)
- Jam2 (junction adhesion molecule 2)
- Kcnh3 (potassium voltage-gated channel, subfamily H (eag-related), member 3)
- Kitl (kit ligand)
- Lca5 (Leber congenital amaurosis 5 (human))
- Lmo7 (LIM domain only 7)
- Lyst (lysosomal trafficking regulator)
- Map3k1 (mitogen-activated protein kinase kinase kinase 1)
- Med1 (mediator complex subunit 1)
- Mertk (MER proto-oncogene tyrosine kinase)
- Mitf (melanogenesis associated transcription factor)
- Ndp (Norrie disease (pseudoglioma) (human))
- Nsf (N-ethylmaleimide sensitive fusion protein)
- Pax2 (paired box 2)
- Pdgfc (platelet-derived growth factor, C polypeptide)
- Pfkfb2 (6-phosphofructo-2-kinase/fructose-2,6-biphosphatase 2)
- Pias2 (protein inhibitor of activated STAT 2)
- Primpol (primase and polymerase (DNA-directed))
- Prkcq (protein kinase C, theta)
- Prokr1 (prokineticin receptor 1)
- Prom1 (prominin 1)
- Prom2 (prominin 2)
- Rab15 (RAB15, member RAS oncogene family)
- Rasgrp4 (RAS guanyl releasing protein 4)
- Rbsn (rabenosyn, RAB effector)
- Rnaseh2c (ribonuclease H2, subunit C)
- Rpe65 (retinal pigment epithelium 65)
- Rpgr (retinitis pigmentosa GTPase regulator)
- Rtbdn (retbindin)
- Saxo6 (stabilizer of axonemal microtubules 6)
- Scrib (scribbled planar cell polarity)
- Secisbp2 (SECIS binding protein 2)
- Serpinf1 (serine (or cysteine) peptidase inhibitor, clade F, member 1)
- Setd4 (SET domain containing 4)
- Slc24a5 (solute carrier family 24, member 5)
- Slc9a8 (solute carrier family 9 (sodium/hydrogen exchanger), member 8)
- Sorbs2 (sorbin and SH3 domain containing 2)
- Tcf4 (transcription factor 4)
- Tmem79 (transmembrane protein 79)
- Trip13 (thyroid hormone receptor interactor 13)
- Ube2d3 (ubiquitin-conjugating enzyme E2D 3)
- Vldlr (very low density lipoprotein receptor)
- Vsx2 (visual system homeobox 2)
- Ydjc (YdjC homolog (bacterial))
- Yju2 (YJU2 splicing factor)
